Gene set: TG(20:0/18:2(9Z,12Z)/18:4(6Z,9Z,12Z,15Z))
Species: Homo sapiens
Database: Harmonizome dataset HMDB Metabolites of Enzymes
Link: http://www.hmdb.ca/metabolites/HMDB45887
Set type: metabolite
Association: protein-metabolite associations by manual literature curation
Measurement: association by literature curation

Genes (34):
APOA1 APOA4 APOA5 APOB APOC3 APOE CD36 CEL CES1 CETP CPT1A CPT1B CPT2 DGAT1 DGAT2 LIPA LIPC LIPE LIPF LIPG LPL MGLL MOGAT1 MOGAT2 MOGAT3
MTTP P4HB PLB1 PNLIP PNLIPRP1 PNLIPRP2 PNPLA3 PNPLA4 SLC27A1
